GO term: regulation of natural killer cell apoptotic process
Species: Rattus norvegicus
Database: Gene Ontology annotations
Description: Any process that modulates the occurrence or rate of natural killer cell death by apoptotic process.
Identifier: GO:0070247
Synonyms: regulation of NK cell apoptosis
Parent terms: is a regulation of lymphocyte apoptotic process
Regulates: regulates natural killer cell apoptotic process
Aspect: biological process
Evidence codes: IEA electronic annotation; ISO sequence orthology

Genes annotated directly (1):
- Birc7 (baculoviral IAP repeat-containing 7): involved in, IEA; ISO
